# Hoyeraal-Hreidarsson syndrome

Organism: Homo sapiens
Source: GenCC gene-disease validity submissions

Genes (7):
- ACD (ACD shelterin complex subunit and telomerase recruitment factor): supportive (autosomal dominant, Orphanet) PMID:25233904
- DKC1 (dyskerin pseudouridine synthase 1): supportive (autosomal dominant, Orphanet)
- PARN (poly(A)-specific ribonuclease): supportive (autosomal dominant, Orphanet) PMID:25893599
- RTEL1 (regulator of telomere elongation helicase 1): supportive (autosomal dominant, Orphanet) PMID:23329068 PMID:23453664
- TERC (telomerase RNA component): supportive (autosomal dominant, Orphanet) PMID:37037617
- TERT (telomerase reverse transcriptase): supportive (autosomal dominant, Orphanet) PMID:17785587 PMID:23335200
- TINF2 (TERF1 interacting nuclear factor 2): supportive (autosomal dominant, Orphanet) PMID:18669893 PMID:20301779

Identifier: MONDO:0018045
